Organism: Homo sapiens
Source: Enrichr library Virus-Host PPI P-HIPSTer 2020
Set type: human proteins that interact, or are predicted to interact, with a virus or viral protein
Resource: http://phipster.org/

Genes (17):
- BRCA1 (BRCA1 DNA repair associated)
- YWHAH (tyrosine 3-monooxygenase/tryptophan 5-monooxygenase activation protein eta)
- YWHAQ (tyrosine 3-monooxygenase/tryptophan 5-monooxygenase activation protein theta)
- YWHAZ (tyrosine 3-monooxygenase/tryptophan 5-monooxygenase activation protein zeta)
- CD8A (CD8 subunit alpha)
- NPM1 (nucleophosmin 1)
- YWHAE (tyrosine 3-monooxygenase/tryptophan 5-monooxygenase activation protein epsilon)
- YWHAB (tyrosine 3-monooxygenase/tryptophan 5-monooxygenase activation protein beta)
- SRC (SRC proto-oncogene, non-receptor tyrosine kinase)
- GRB2 (growth factor receptor bound protein 2)
- STAT3 (signal transducer and activator of transcription 3)
- SFN (stratifin)
- STAT1 (signal transducer and activator of transcription 1)
- AP2A1 (adaptor related protein complex 2 subunit alpha 1)
- CTNNB1 (catenin beta 1)
- ARHGEF4 (Rho guanine nucleotide exchange factor 4)
- YWHAG (tyrosine 3-monooxygenase/tryptophan 5-monooxygenase activation protein gamma)

Gene list: Human bocavirus 3 VP1
